Organism: Mus musculus
Source: miEAA, miRWalk GO mature

microRNAs (13):
mmu-miR-107-3p mmu-miR-17-5p mmu-miR-135a-5p mmu-miR-541-5p mmu-miR-297a-5p mmu-miR-301b-3p mmu-miR-1a-3p mmu-miR-19b-3p mmu-miR-340-5p mmu-miR-15a-5p mmu-miR-20a-5p mmu-miR-103-3p mmu-miR-16-5p

microRNA set: GO0016504 peptidase activator activity
